Gene set: MP:0003983 decreased cholesterol level
Species: Mus musculus
Database: Enrichr library MGI Mammalian Phenotype 2017
Set type: genes associated with a phenotype

Genes (18):
- Abcg5 (ATP binding cassette subfamily G member 5)
- Abcg8 (ATP binding cassette subfamily G member 8)
- Agrp (agouti related neuropeptide)
- Apobec1 (apolipoprotein B mRNA editing enzyme, catalytic polypeptide 1)
- Apom (apolipoprotein M)
- Bpnt1 (3'(2'), 5'-bisphosphate nucleotidase 1)
- Cd44 (CD44 antigen)
- Cyp27a1 (cytochrome P450, family 27, subfamily a, polypeptide 1)
- Dhcr7 (7-dehydrocholesterol reductase)
- Entpd5 (ectonucleoside triphosphate diphosphohydrolase 5)
- Inpp5k (inositol polyphosphate 5-phosphatase K)
- Lcat (lecithin cholesterol acyltransferase)
- Pctp (phosphatidylcholine transfer protein)
- Pex2 (peroxisomal biogenesis factor 2)
- Plp1 (proteolipid protein (myelin) 1)
- Mbp (myelin basic protein)
- Sik3 (SIK family kinase 3)
- Srebf2 (sterol regulatory element binding factor 2)
